GO term: meiotic cell cycle process involved in oocyte maturation
Species: Sus scrofa
Database: Gene Ontology annotations
Description: Any meiotic cell cycle process that is involved in oocyte maturation.
Identifier: GO:1903537
Parent terms: is a meiotic cell cycle process; part of oocyte maturation
Aspect: biological process
Evidence codes: IEA electronic annotation

Genes annotated directly: involved in, IEA (4):
EDN1, EDNRA, NPPC, NPR2
